Organism: Homo sapiens
Source: miEAA, miRWalk Pathways mature

microRNAs (140):
hsa-let-7a-5p, hsa-let-7b-5p, hsa-let-7c-5p, hsa-let-7e-5p, hsa-let-7g-5p, hsa-let-7i-5p, hsa-miR-1-3p, hsa-miR-100-5p, hsa-miR-101-3p, hsa-miR-106a-5p, hsa-miR-106b-3p, hsa-miR-106b-5p, hsa-miR-107, hsa-miR-10a-5p, hsa-miR-10b-5p, hsa-miR-1229-3p, hsa-miR-124-3p, hsa-miR-125a-5p, hsa-miR-125b-5p, hsa-miR-126-3p, hsa-miR-128-3p, hsa-miR-1292-5p, hsa-miR-130b-3p, hsa-miR-133a-3p, hsa-miR-134-5p,
hsa-miR-137-3p, hsa-miR-138-5p, hsa-miR-140-5p, hsa-miR-141-3p, hsa-miR-143-3p, hsa-miR-145-5p, hsa-miR-146b-5p, hsa-miR-147a, hsa-miR-148b-3p, hsa-miR-149-3p, hsa-miR-149-5p, hsa-miR-150-5p, hsa-miR-155-5p, hsa-miR-15a-5p, hsa-miR-15b-5p, hsa-miR-16-5p, hsa-miR-17-3p, hsa-miR-17-5p, hsa-miR-181a-5p, hsa-miR-181c-5p, hsa-miR-181d-5p, hsa-miR-182-5p, hsa-miR-185-5p, hsa-miR-186-5p, hsa-miR-18a-3p,
hsa-miR-18a-5p, hsa-miR-191-5p, hsa-miR-1914-3p, hsa-miR-192-5p, hsa-miR-193a-3p, hsa-miR-193b-3p, hsa-miR-195-5p, hsa-miR-197-3p, hsa-miR-199a-3p, hsa-miR-199b-5p, hsa-miR-19b-1-5p, hsa-miR-19b-3p, hsa-miR-200a-3p, hsa-miR-200b-3p, hsa-miR-200c-3p, hsa-miR-205-5p, hsa-miR-208a-3p, hsa-miR-20a-5p, hsa-miR-20b-5p, hsa-miR-21-5p, hsa-miR-215-5p, hsa-miR-217-5p, hsa-miR-22-3p, hsa-miR-221-3p, hsa-miR-222-3p,
hsa-miR-23b-3p, hsa-miR-24-2-5p, hsa-miR-24-3p, hsa-miR-26b-5p, hsa-miR-28-5p, hsa-miR-296-3p, hsa-miR-29a-3p, hsa-miR-29b-3p, hsa-miR-29c-3p, hsa-miR-302a-3p, hsa-miR-302b-3p, hsa-miR-302c-3p, hsa-miR-302d-3p, hsa-miR-30a-5p, hsa-miR-30c-5p, hsa-miR-31-5p, hsa-miR-320a-3p, hsa-miR-320b, hsa-miR-324-5p, hsa-miR-330-3p, hsa-miR-330-5p, hsa-miR-331-3p, hsa-miR-335-5p, hsa-miR-33a-5p, hsa-miR-342-3p,
hsa-miR-346, hsa-miR-34a-5p, hsa-miR-34b-3p, hsa-miR-34b-5p, hsa-miR-361-5p, hsa-miR-372-3p, hsa-miR-373-3p, hsa-miR-375-3p, hsa-miR-376a-3p, hsa-miR-378a-3p, hsa-miR-378a-5p, hsa-miR-383-5p, hsa-miR-423-3p, hsa-miR-424-5p, hsa-miR-449c-5p, hsa-miR-451a, hsa-miR-483-5p, hsa-miR-484, hsa-miR-503-5p, hsa-miR-504-5p, hsa-miR-505-3p, hsa-miR-505-5p, hsa-miR-519c-3p, hsa-miR-520g-3p, hsa-miR-520h,
hsa-miR-615-3p, hsa-miR-622, hsa-miR-7-5p, hsa-miR-744-3p, hsa-miR-744-5p, hsa-miR-766-3p, hsa-miR-769-5p, hsa-miR-877-3p, hsa-miR-9-5p, hsa-miR-92a-3p, hsa-miR-92b-3p, hsa-miR-93-5p, hsa-miR-96-5p, hsa-miR-98-5p, hsa-miR-99a-5p

microRNA set: P00056 VEGF signaling pathway
